GO term: TTT Hsp90 cochaperone complex
Species: Aspergillus nidulans FGSC A4
Database: Gene Ontology annotations
Description: A Hsp90 cochaperone complex acting as an adapter between Hps90 and its substrates, members of the PIKK kinase family.
Identifier: GO:0110078
Synonyms: Tel2-Tti1-Tti2; TELO2-TTI1-TTI2; Triple T complex; TTT complex
Parent terms: is a protein-containing complex
Aspect: cellular component
Evidence codes: IBA biological aspect of ancestor; IEA electronic annotation

Genes annotated directly (1):
- ANIA_10927 (tRNA adenylyltransferase): part of, IBA; IEA
